# GOBP_VESICLE_COAT_ASSEMBLY

Organism: Homo sapiens
Source: MSigDB 2026.2.Hs, GO biological process

vesicle coat assembly

Members (40):
- CUL3 (cullin 3)
- TMED10 (transmembrane p24 trafficking protein 10)
- GBF1 (golgi brefeldin A resistant guanine nucleotide exchange factor 1)
- TRAPPC11 (trafficking protein particle complex subunit 11)
- MIA3 (MIA SH3 domain ER export factor 3)
- TRAPPC13 (trafficking protein particle complex subunit 13)
- TRAPPC4 (trafficking protein particle complex subunit 4)
- TRAPPC10 (trafficking protein particle complex subunit 10)
- ARFGAP2 (ARF GTPase activating protein 2)
- PPP6C (protein phosphatase 6 catalytic subunit)
- PREB (prolactin regulatory element binding)
- LRRK2 (leucine rich repeat kinase 2)
- SAR1B (secretion associated Ras related GTPase 1B)
- TRAPPC6A (trafficking protein particle complex subunit 6A)
- PEF1 (penta-EF-hand domain containing 1)
- TFG (trafficking from ER to golgi regulator)
- SAR1A (secretion associated Ras related GTPase 1A)
- PDCD6 (programmed cell death 6)
- SEC16A (SEC16 homolog A, endoplasmic reticulum export factor)
- AP3D1 (adaptor related protein complex 3 subunit delta 1)
- TRAPPC8 (trafficking protein particle complex subunit 8)
- TRAPPC5 (trafficking protein particle complex subunit 5)
- AP3M2 (adaptor related protein complex 3 subunit mu 2)
- AP3S2 (adaptor related protein complex 3 subunit sigma 2)
- TMED2 (transmembrane p24 trafficking protein 2)
- TRAPPC12 (trafficking protein particle complex subunit 12)
- AP3S1 (adaptor related protein complex 3 subunit sigma 1)
- TMED9 (transmembrane p24 trafficking protein 9)
- KLHL12 (kelch like family member 12)
- ARFGAP3 (ARF GTPase activating protein 3)
- AP3B2 (adaptor related protein complex 3 subunit beta 2)
- TRAPPC1 (trafficking protein particle complex subunit 1)
- TRAPPC3 (trafficking protein particle complex subunit 3)
- CSNK1D (casein kinase 1 delta)
- TRAPPC2 (trafficking protein particle complex subunit 2)
- TRAPPC2B (trafficking protein particle complex subunit 2B)
- TRAPPC6B (trafficking protein particle complex subunit 6B)
- TRAPPC9 (trafficking protein particle complex subunit 9)
- MAPK15 (mitogen-activated protein kinase 15)
- TRAPPC2L (trafficking protein particle complex subunit 2L)

Exact source: GO:0006901
